# ZNF234 (zinc finger protein 234)

Organism: Homo sapiens
Source: ChEA3 tissue library, prostate
Content: genes co-expressed with the factor in samples of this tissue

Co-expressed genes (300):
ZNF527, C5AR2, ZBTB8B, RP11-307A17.2, ZNF283, TRAPPC2, RNF125, ZNF347, TRMT9B, ZNF8, ZBTB8A, ZNF774, TCEANC2, ZNF793, MYCBPAP, MACROD2, OPRD1, BCAS4, ZKSCAN3, ZNF713, TMEM236, CCDC30, ZNF506, TRIM72, CYB5R5,
PGBD4, GALR1, CACNA1A, FAM47E, NMNAT1, CTD-2521M24.4, NPFFR1, RYR3, NIBAN3, MOGAT3, PCDHA4, SLC60A2, CSF2RA, MAS1, ZNF566, CTCFL, ZNF891, ZNF382, ST8SIA5, CEP126, AGO3, RILPL1, ZFP14, ZNF674, HINFP,
C4BPB, UGT1A1, EYS, ZNF568, FAM227A, ZNF667, ALG14, DAPK2, KIR3DX1, LINC02210, SPN, RNF115, AP4S1, AC008072.1, AK9, CACNG8, F2RL3, HELB, DRAXIN, ZNF557, RP11-169L17.3, USP33, C2orf92, ZNF660, SLC7A14,
ZNF850, ZNF665, DMAC2L, KIF6, SAG, CRYBB2P1, TNFRSF9, INPP5B, TMEM266, LRRC57, FOXL2NB, PDE6A, ZNF200, MCM9, RAD51D, PLA2G4C, ODF2L, FAM221A, MAGI2, ABRAXAS1, FBXO48, WDR31, TCF23, C2orf81, ZNF37BP,
EVI5, OLA1P3, USHBP1, RPS6KA5, HERC2P8, ZNF101, NPHP3, ZNF611, ASPA, ANKS4B, TEX9, ZNF431, STK33, HERC2P5, TUT4, TYW5, GPR155, RP11-455G16.1, KLRD1, CATSPER2, ZNF333, MBD5, A1BG, MTO1, RP11-111M22.2,
GABPB2, CA5A, ZNF562, ZNF788P, KLHL6, KLF8, CFAP74, ZNF383, ATAD2B, TRIM73, GPALPP1, CROCCP3, ABCA9, RP5-1000K24.2, ARL10, ZNF519, RHD, ZDHHC15, CTD-2245F17.3, FRA10AC1, ZNF670-ZNF695, CEP43, CASP10, AC156455.2, SLC14A2,
ZNF570, HAUS3, CFAP97D1, KCNG4, SPEF2, ZNF546, ZNF426, SLFN12L, ALG11, SLC35E3, ACOT11, MEFV, RNPC3, KIN, ZFP82, THAP6, TM2D1, ZNF554, AL023806.1, CCDC125, ZNF470, CCDC122, ABCC9, HAMP, IKZF3,
ZNF70, ZNF233, CFAP107, ZNF556, MCF2L2, C8orf34, CTC-281F24.3, CCL16, CYB5R4, SLC1A6, LRIG2, AS3MT, ZC3H12D, CCDC66, HYKK, SMAD2, MYO15A, ANKLE1, ACTR3C, SLC16A4, PCDHB1, P2RX5-TAX1BP3, PLEKHA5, ZNF37A, ZNF445,
ZBTB25, ATP6V0A2, TLCD2, GADL1, OR7D2, FGGY, ZNF555, ERVW-1, EFCAB6, ITK, ORC4, PCDHA9, RSPH3, SPATA6, ACSF3, TRAPPC3L, KLHL33, WTIP, SANBR, SPATA6L, WHAMMP3, SLC27A5, DRC8, GPLD1, KCNV1,
GPR82, CMSS1, RP11-551L14.4, PRDM5, AKR1B15, TOGARAM1, ZNF829, TMC2, RPAP2, KYNU, FAM241A, COL28A1, ATXN3, GPR137C, ZNF284, ADH4, MIPOL1, ZNF225, ZNF844, BCAS3, TOGARAM2, TSPAN10, TAF8, ICA1L, CNR2,
C12orf76, S100PBP, TRMT10B, MORN3, ZNF26, SCRG1, ABCB5, ZNF85, IL12RB1, HCAR1, PTCHD1, TSLIG3C, CEP112, WHAMMP2, SPATA17, MYLK3, L2HGDH, KCNE4, KATNAL2, SCAI, CTD-2554C21.2, C4orf36, ZNF169, NPAP1, ZNF268,
GTF2IRD2, TCAF2, RP11-484L7.2, GDAP2, LINC02898, UBXN2A, KPNA5, POU5F2, PDE4C, ZNF141, RP11-10O17.1, MLANA, SLC4A8, CDKL5, FMO5, LRCH3, LRRC74B, SLC24A4, DNAI4, DNAAF1, PDZD7, HTN1, FGF13, PPP2R2B, KIAA2012
